Organism: Homo sapiens
Source: Harmonizome dataset CCLE Cell Line Gene Expression Profiles
Set type: cell line
Association: gene-cell line associations by differential expression of gene across cell lines
Measurement: gene expression by microarray

High expression (270):
PSMF1, LIPH, PLEKHG4B, TMEM41A, GAN, NSFL1C, ZFYVE9, TMTC3, NXT1, EEA1, BID, MATCAP2, MISO1, ING2, SCD5, DIPK2A, CLIC3, OTUD4, PLEKHA8, DGCR11, OBSL1, ATP13A3, DDX53, MCCC1, POLR2E,
EIF2AK1, ACHE, ATRN, SENP2, SNRPD3, TRMT6, ZFR, SLC11A2, CCNYL1, HS6ST2, MFSD8, ACP1, ANKH, TMEM230, INHA, STRN, VGLL1, DNAJC13, SCARA3, GOLIM4, GUCY1A2, WNT6, CYB5R1, PRSS35, SLC29A2,
PPT2, CHRNB1, TEAD3, CYRIB, GZF1, OSR2, PDGFD, ARHGAP28, UGP2, ABHD8, CLDN6, UPK2, IGF2BP2-AS1, GTF3C2, CDKN2AIP, SRY, GOLPH3, FAM110A, HTATSF1, CENPO, MVK, JDP2, PLRG1, ATP6V1B1, FDX1,
ZNF460, PPP2R3A, CPAP, LOC401442, SLC44A2, MRPL33, PRDX6, BCL2L12, ST7-AS2, LGR4, ANKRD6, PPM1H, TMEM25, AMOT, COMT, ALDH16A1, RTN4RL1, UPK1B, COMMD2, SNRPB, NUP155, ADI1, PP14571, CPZ, GDPD3,
KCNH7, SC5D, LY6E, TRMT44, ZNF468, F11R, ZNF622, ATPSCKMT, MTMR12, SCD, NRBP1, CDV3, TCF7L1, MCM8, CCDC126, VSIG10, TBCCD1, HFE, GXYLT1, SMAGP, LOC401463, CCDC127, ELF5, PWWP3B, GET4,
LIMA1, PCSK6, NANOS2, TSPAN13, SF3B6, TMEM109, PARD6B, EIF4G1, EXOC3, TASOR2, OTULIN, TAS1R2, SGPP1, BCAR4, RNF144B, LARP4, CLIC5, C5orf22, ARHGAP21, C2CD3, PDCD6, MRPL36, SRPRB, PPIL1, MPP7,
COX14, ZG16, TTC13, PCYT1A, DDT, GABRA5, PCNA, DEPDC4, RHOBTB2, TMEM205, GPR137C, SMIM5, ENPP4, SLC29A3, NUP58, HMGCS1, SEMA3D, GALNT17, DNAJB11, FRS2, USP43, SNX5, FREM2, SLC5A6, SMUG1,
TMEM117, GABRE, TOMM34, SLC35F2, HINT3, KAZALD1, MPZL2, MYL11, SULT2A1, PET117, DNAJC19, FOXP2, GJA5, KRR1, HIF1AN, ABCC5, ZNF544, MARCHF6, STX6, MYLK-AS1, PTPRA, GGCT, ZNF480, SORT1, OR1J4,
ANLN, C1orf115, ZNF211, TPM3, STK3, FHDC1, SERP1, BPGM, LOC100506470, CNTN5, ATP8B3, GDE1, PPM1L, MINDY2, SVEP1, FAT3, GFM1, CCDC186, TRPV3, IRX2, RGMA, WWC2, ASIC1, VPS54, ANAPC10,
PXDNL, ERLIN1, ORMDL2, LOC285627, ZNF615, TSHB, HMGN3, TFAP2C, APOOL, EZR, LSM5, FNDC3B, PPP2R1A, SUB1, ZNF229, DPY30, KPNA4, SLCO4C1, SNAP29, MYCN, ACTL6A, DDRGK1, SLC10A7, STXBP6, GABRP,
TFRC, PABPC4L, GRHL1, SULT1E1, SH3GLB2, DROSHA, NDUFS6, ZNF721, SNX2, DNMT3L, MYORG, GRAMD2A, RASGRF1, MAPKAPK5, PEDS1, HS3ST5, ICAM4, NAA50, CACUL1, SMAD1

Low expression (261):
RANGRF NCAN UBE2O FEZF2 CYB5D1 ABHD14A CPA1 GRIN3B ZNF655 TXLNB FBXL14 FAM120B LOC154872 CPXCR1 IRF9 HAPLN3 KIRREL3 LOC100505685 RNF8 RAPGEFL1 RIPPLY2 STATH SPAG5-AS1 POFUT4 GHRLOS
LIX1 EPHX3 LHX8 GNB1 TCEAL8 ZFHX2 APOL4 CHM NKX2-8 HCN1 PPP4R3C KIF7 SOX12 PBDC1 FABP3 MEOX2 CHI3L1 TEX29 LOC440173 SI PSMB8 DPF2 UQCC1 IL40 NSUN5
FRS3 CCR6 PBRM1 TMEM164 CNTN6 TCN2 TXNIP FAM181A-AS1 NPAS4 PPARA C6 ZBED8L PRPSAP1 ZC3HAV1 RTP1 NEFL NF1 LHX3 VNN1 YWHAH-AS1 PDPR BTBD1 GOSR1 ZNF100 YPEL4
INSC C1orf87 ALB AKT1 CCDC169 REG1A IMPDH1 COL6A6 PCDHA6 QTGAL VAT1 LRTM3 PF4V1 TRAV20 CWH43 FLJ32955 LINC00226 OXCT1 PFKP MACROH2A2 ESRG GIT1 HSD17B2 LRFN4 PHF12
NAT8B KANSL3 MARF1 QNG1 DLG2 UHRF2 LOC100130815 ARMC2 C14orf119 SPSB4 IVD IGLON5 NSUN5P1 PRMT6 LOC728024 DSG3 TRABD VPREB1 ZNF500 IMPA1 TBKBP1 UPF3A SLC13A4 LDHD ZNF792
TICAM1 CRLF3 LMF2 SLC30A4 TSC22D3 STK24 EGFL6 ARHGEF25 ZC3H12B PCK2 ACE GNAI2 SYT14 PALD1 BTN3A2 LIPF DDB2 SPRR2C TPP2 PAH BORCS5 SERPINB12 ZNF775 UTP6 ITPKB
DENND11 R3HDM4 SPEM1 LAX1 RGS12 TSPO PI15 OPN4 MAPK8IP2 KLF13 ITGBL1 TRIM48 NEK3 ZMIZ1 TRAV10 RRN3 NXPH1 MT1X STK32C KIF3C DNAJC3-DT GAS8-AS1 CLPS GREB1 TMEM42
MTTP ARL10 FASTKD2 LOC100505878 SPIB FLJ38379 PCK1 CCDC93 RAP2A CDC16 PPEF1 ZNF473CR BTN2A2 LINC01816 TFDP3 XIRP2 CDC42EP4 DAD1 CHRDL1 CERS2 NMRK2 ARHGEF7 FLJ32154 PPP6R2 LRRFIP1
ARRDC4 TRIM54 CACNG5 PLPPR4 RASL11A TINF2 COL9A1 SNUPN PDX1 HHLA2 TCEAL9 ADAMTSL4 APOBEC3A C20orf96 DCAF4L2 MLKL TAS2R10 MAST3 CLEC14A CDHR3 TGDS PASD1 SAMM50 TECRL PGM1
PEX6 PDCL2 SUPT6H PRKCA ABCA17P CALCA RFTN2 LOC151760 LOC100129034 TAF1C SRPK2 SRP72 CPXM2 ERCC4 HAPLN2 HSD11B1L CFAP58 NTAN1 HRH2 CPS1-IT1 CD300A FASTKD1 TANGO6 FAM227B IL33R
GAPT MED16 MMP10 COG1 ZNF214 LINC00862 TTC39B CABS1 C11orf86 IFT38 EFHD2

Gene list: ABC1
